Disease: chromosome 15q13.3 microdeletion syndrome
Species: Xenopus tropicalis
Database: Alliance of Genome Resources disease annotations
Description: A chromosomal deletion syndrome that is characterized by intellectual dsability, developmental delay, autism spectrum disorder and seizure, has material basis in autosomal dominant inheritance of partial deletion of the long arm of chromosome 15.
Identifier: DOID:0060394
Synonyms: 15q13.3 microdeletion; 15q13.3 microdeletion syndrome; chromosome 15q13.3 deletion syndrome
Parent terms: is a chromosomal deletion syndrome; is a intellectual disability; is a visual epilepsy
Evidence codes: IEA electronic annotation

Associated genes (6):
- otud7a (OTU deubiquitinase 7A): implicated via orthology, IEA based on Otud7a (Mmu)
- trpm1 (transient receptor potential cation channel subfamily M member 1): implicated via orthology, IEA based on Trpm (Dme)
- trpm3 (transient receptor potential cation channel, subfamily M, member 3): implicated via orthology, IEA based on Trpm (Dme)
- trpm6 (transient receptor potential cation channel, subfamily M, member 6): implicated via orthology, IEA based on Trpm (Dme)
- trpm7 (transient receptor potential cation channel subfamily M member 7): implicated via orthology, IEA based on Trpm (Dme)
- XB5892783 (provisional ortholog of transient receptor potential cation channel subfamily M member 7): implicated via orthology, IEA based on Trpm (Dme)
